# Hypothyroidism

Organism: Homo sapiens
Source: miEAA, miRWalk Diseases mature

microRNAs (2):
- hsa-miR-204-5p
- hsa-miR-208a-3p
